GO term: phosphogluconate dehydrogenase (decarboxylating) activity
Species: Arabidopsis thaliana
Database: Gene Ontology annotations
Description: Catalysis of the reaction: 6-phospho-D-gluconate + NADP+ = D-ribulose 5-phosphate + CO2 + NADPH + H+.
Identifier: GO:0004616
Parent terms: is a oxidoreductase activity, acting on the CH-OH group of donors, NAD or NADP as acceptor
Aspect: molecular function
Evidence codes: IBA biological aspect of ancestor; IDA direct assay; IEA electronic annotation; ISS sequence or structural similarity

Genes annotated directly (3):
- AT3G02360 (6-phosphogluconate dehydrogenase family protein): enables, IDA PMID:26941195; IEA; IBA
- AT5G41670 (6-phosphogluconate dehydrogenase family protein): enables, IEA; ISS
- AT1G64190 (6-phosphogluconate dehydrogenase family protein): enables, IEA; ISS
